ELO3
Saccharomyces cerevisiae, YeastEnrichr library PPI Hubs BioGRID 2018

Set type: interaction partners of the named gene

Genes (95):
AGP1, ALG1, ALG11, AVT4, BAP3, BFR1, BSD2, CAN1, CHS7, COS4, COS6, COS8, CSC1, CSG2, DHH1, ELO1, EMP24, EMP47, EPT1, ERD1, ERG25, ERP5, ERV14, FEN2, FET3,
GAS3, GAS4, GPI16, GPI2, GPI8, GSF2, HIP1, HMG1, HSP104, HXT1, HXT11, HXT8, KEX2, LAC1, MAL11, MAL31, MCD4, MCH1, MMM1, MMP1, MPH3, NHX1, NSG1, OPT2, OST4,
PDR5, PHO84, PHO86, PMP1, PMP2, PMT7, POM33, POM34, PUF3, RPN1, RPN10, RPN11, SAC1, SEC11, SEC61, SGE1, SHO1, SPC1, SRO9, SSA1, SSA2, SSB1, SSH1, SUR2, SWP1,
TAT1, TEF2, THI73, TNA1, TOM1, TPO1, TPO3, TSC13, ULP2, VMA16, VPS73, VTH2, WBP1, YCK2, YHL042W, YHR140W, YJR015W, YPC1, YPL264C, YRO2
